Organism: Homo sapiens
Source: miEAA, miRTarBase mature

microRNAs (6):
- hsa-miR-193b-3p
- hsa-miR-26b-5p
- hsa-miR-331-3p
- hsa-miR-615-3p
- hsa-miR-92a-3p
- hsa-miR-92b-3p

microRNA set: SNRNP70
